Gene list: Freeman-Sheldon syndrome ORPHA:2053
Species: Homo sapiens
Database: Enrichr library Orphanet Augmented 2021
Set type: genes associated with a disease
Resource: http://www.orphadata.org/

Genes (102):
- AAK1 (AP2 associated kinase 1)
- ABCA8 (ATP binding cassette subfamily A member 8)
- ABCA9 (ATP binding cassette subfamily A member 9)
- ABI3BP (ABI family member 3 binding protein)
- AKAP6 (A-kinase anchoring protein 6)
- AKT3 (AKT serine/threonine kinase 3)
- APC (APC regulator of Wnt signaling pathway)
- ARPP21 (cAMP regulated phosphoprotein 21)
- ATP1A2 (ATPase Na+/K+ transporting subunit alpha 2)
- CAMK2A (calcium/calmodulin dependent protein kinase II alpha)
- CAPRIN2 (caprin family member 2)
- CCDC144A (coiled-coil domain containing 144A)
- CCDC144CP (coiled-coil domain containing 144C, pseudogene)
- CCDC88A (coiled-coil and HOOK domain protein 88A)
- CEP126 (centrosomal protein 126)
- CFL2 (cofilin 2)
- CLASP2 (cytoplasmic linker associated protein 2)
- CNTNAP1 (contactin associated protein 1)
- CPLANE1 (ciliogenesis and planar polarity effector complex subunit 1)
- CROCCP3 (CROCC pseudogene 3)
- DNAJC18 (DnaJ heat shock protein family (Hsp40) member C18)
- ELMOD1 (ELMO domain containing 1)
- FAM106A (family with sequence similarity 106 member A)
- FBXL2 (F-box and leucine rich repeat protein 2)
- FGF14 (fibroblast growth factor 14)
- FLRT2 (fibronectin leucine rich transmembrane protein 2)
- FMN2 (formin 2)
- FRMPD4 (FERM and PDZ domain containing 4)
- FRRS1L (ferric chelate reductase 1 like)
- FTO (FTO alpha-ketoglutarate dependent dioxygenase)
- GALNT15 (polypeptide N-acetylgalactosaminyltransferase 15)
- GALNT16 (polypeptide N-acetylgalactosaminyltransferase 16)
- HECW1 (HECT, C2 and WW domain containing E3 ubiquitin protein ligase 1)
- HERC2P9 (HERC2 pseudogene 9)
- ITGA10 (integrin subunit alpha 10)
- ITGA11 (integrin subunit alpha 11)
- KCNAB1 (potassium voltage-gated channel subfamily A regulatory beta subunit 1)
- KCNB1 (potassium voltage-gated channel subfamily B member 1)
- KCNJ6 (potassium inwardly rectifying channel subfamily J member 6)
- KIAA1755 (KIAA1755)
- KIF1B (kinesin family member 1B)
- KIRREL3 (kirre like nephrin family adhesion molecule 3)
- KLC1 (kinesin light chain 1)
- LDB3 (LIM domain binding 3)
- LRP2BP (LRP2 binding protein)
- LRRC7 (leucine rich repeat containing 7)
- MACF1 (microtubule actin crosslinking factor 1)
- MAGI2 (membrane associated guanylate kinase, WW and PDZ domain containing 2)
- MAP3K12 (mitogen-activated protein kinase kinase kinase 12)
- MPRIP (myosin phosphatase Rho interacting protein)
- MYH3 (myosin heavy chain 3)
- MYH7B (myosin heavy chain 7B)
- MYT1L (myelin transcription factor 1 like)
- NALCN (sodium leak channel, non-selective)
- NAV3 (neuron navigator 3)
- NEB (nebulin)
- NEGR1 (neuronal growth regulator 1)
- NIM1K (NIM1 serine/threonine protein kinase)
- NPHP3 (nephrocystin 3)
- NTRK3 (neurotrophic receptor tyrosine kinase 3)
- P2RX6 (purinergic receptor P2X 6)
- PCDH9 (protocadherin 9)
- PCDHGA6 (protocadherin gamma subfamily A, 6)
- PDE1C (phosphodiesterase 1C)
- PEAK1 (pseudopodium enriched atypical kinase 1)
- PEX5L (peroxisomal biogenesis factor 5 like)
- PLCD4 (phospholipase C delta 4)
- PNMA2 (PNMA family member 2)
- POLN (DNA polymerase nu)
- POU6F1 (POU class 6 homeobox 1)
- PYGO1 (pygopus family PHD finger 1)
- RBFOX1 (RNA binding fox-1 homolog 1)
- RBMS3 (RNA binding motif single stranded interacting protein 3)
- RFTN2 (raftlin family member 2)
- RILPL1 (Rab interacting lysosomal protein like 1)
- RSKR (ribosomal protein S6 kinase related)
- RUFY2 (RUN and FYVE domain containing 2)
- RUFY3 (RUN and FYVE domain containing 3)
- RYR3 (ryanodine receptor 3)
- SCHIP1 (schwannomin interacting protein 1)
- SCN3B (sodium voltage-gated channel beta subunit 3)
- SCRG1 (stimulator of chondrogenesis 1)
- SLC7A14 (solute carrier family 7 member 14)
- SPAG9 (sperm associated antigen 9)
- ST8SIA5 (ST8 alpha-N-acetyl-neuraminide alpha-2,8-sialyltransferase 5)
- STARD9 (StAR related lipid transfer domain containing 9)
- SYNE1 (spectrin repeat containing nuclear envelope protein 1)
- TMEM130 (transmembrane protein 130)
- TRPM3 (transient receptor potential cation channel subfamily M member 3)
- TSC1 (TSC complex subunit 1)
- TTBK2 (tau tubulin kinase 2)
- TTLL7 (tubulin tyrosine ligase like 7)
- UBAP1L (ubiquitin associated protein 1 like)
- VPS53 (VPS53 subunit of GARP complex)
- VXN (vexin)
- ZEB1 (zinc finger E-box binding homeobox 1)
- ZFPM2 (zinc finger protein, FOG family member 2)
- ZNF37BP (zinc finger protein 37B, pseudogene)
- ZNF382 (zinc finger protein 382)
- ZNF546 (zinc finger protein 546)
- ZNF605 (zinc finger protein 605)
- ZSCAN30 (zinc finger and SCAN domain containing 30)
